Organism: Drosophila melanogaster
Source: Gene Ontology annotations
Aspect: biological process
Evidence codes: IDA direct assay

Genes annotated directly (4):
- mir-310 (mir-310 stem loop): involved in, IDA PMID:25232965
- mir-311 (mir-311 stem loop): involved in, IDA PMID:25232965
- mir-312 (mir-312 stem loop): involved in, IDA PMID:25232965
- mir-313 (mir-313 stem loop): involved in, IDA PMID:25232965

GO term: cellular response to nitric oxide
Any process that results in a change in state or activity of a cell (in terms of movement, secretion, enzyme production, gene expression, etc.) as a result of a nitric oxide stimulus.
Identifier: GO:0071732
Parent terms: is a response to nitric oxide; is a cellular response to oxygen-containing compound; is a cellular response to reactive nitrogen species
